Organism: Mus musculus
Source: MSigDB 2026.2.Mm, Mammalian Phenotype Ontology

Members (9):
Hgs, Synj1, Zfp521, Dync1h1, Grid2, Enpp1, Cntnap1, Lmx1a, Dscam

Gene set: MP_ABNORMAL_RESTING_POSTURE
atypical intentionally or habitually assumed position of the limbs compared to normal carriage when the body is inactive
Exact source: MP:0009393
